Organism: Rattus norvegicus
Source: Gene Ontology annotations
Aspect: biological process
Evidence codes: IEA electronic annotation; ISO sequence orthology; ISS sequence or structural similarity

Genes annotated directly (7):
- Nfkbiz (NFKB inhibitor zeta): involved in, IEA; ISO
- Nfix (nuclear factor I X): involved in, ISO
- F2r (coagulation factor II (thrombin) receptor): acts upstream of or within, ISO | involved in, ISS
- Vps54 (VPS54 subunit of GARP complex): acts upstream of or within, ISO | involved in, ISO
- Notch1 (notch receptor 1): involved in, IEA; ISO
- Nos3 (nitric oxide synthase 3): involved in, ISO
- Tuba1a (tubulin, alpha 1A): involved in, ISO

Genes annotated directly: acts upstream of or within, ISO (39):
Add1, Akt3, Bax, Bcl2, Brinp1, Ccr2, Cd7, Col14a1, Coro1a, Csf1, Epsti1, Fh, Flt3, Flt3lg, Fosl2, Fsip1, Gata1, Gata2, Gigyf2, Il20rb, Il7, Ildr2, Klhl10, Kmt2a, Kras,
Lipa, Minar2, P2rx7, Prdm14, Pth, Ptpn11, Rac1, Rac3, Rpa1, Sash3, Smo, Sox9, Tex15, Vegfa

Further genes annotated to more specific terms (6):
Vhl Elp6 Prdx5 Xiap Epg5 Gnat2

GO term: homeostasis of number of cells within a tissue
Any biological process involved in the maintenance of the steady-state number of cells within a population of cells in a tissue.
Identifier: GO:0048873
Parent terms: is a tissue homeostasis; is a homeostasis of number of cells
Child terms with annotated genes: homeostasis of number of retina cells (4); regulation of cell proliferation involved in tissue homeostasis (1); regulation of apoptosis involved in tissue homeostasis (2)
